Familial HDL deficiency
Homo sapiens, DisGeNET, all sources

UMLS: C2931838
Class: Disease or Syndrome

Score 0.3 or more (1):
ABCA1

Score below 0.1, mostly text-mined (9):
- APOA1 (apolipoprotein A1)
- HEATR6 (HEAT repeat containing 6)
- FH (fumarate hydratase)
- GPLD1 (glycosylphosphatidylinositol specific phospholipase D1)
- HSPG2 (heparan sulfate proteoglycan 2)
- ABCB6 (ATP binding cassette subfamily B member 6 (LAN blood group))
- NIPSNAP3A (nipsnap homolog 3A)
- HDL3 (Huntington-like neurodegenerative disorder 2)
- NIPSNAP3B (nipsnap homolog 3B)
